Relations of Homo sapiens SH3RF2 in MSigDB transcription factor motif sets, through Pathway Commons

SH3RF2 has its expression controlled by BACH1; ESRRA; JUN; LEF1; SREBF1; TCF4.